# acyltransferase activity, transferring groups other than amino-acyl groups

Organism: Schizosaccharomyces pombe
Source: Gene Ontology annotations
Aspect: molecular function
Evidence codes: IBA biological aspect of ancestor; IEA electronic annotation; ISS sequence or structural similarity

Catalysis of the transfer of an acyl group, other than amino-acyl, from one compound (donor) to another (acceptor).

Genes annotated directly (5):
- gup1 (MBOAT family O-acyltransferase): enables, IBA
- sib3 (siderophore-iron biosynthesis protein): enables, IBA
- SPOM_SPAC11D3.02C (ELLA family acetyltransferase): enables, IEA; IBA
- SPOM_SPAC18B11.09C (serine O-acetyltransferase activity): enables, IBA
- SPOM_SPBC3H7.05C (uncharacterized protein): enables, ISS

Genes annotated directly: enables, IEA (30):
aca1, are1, are2, cem1, cwf24, cys2, dga1, elp3, erg10, fas1, gcn5, gna1, hat1, kae1, met6, naa10, naa20, naa30, naa40, naa50, nat10, pgp1, plh1, SPOM_SPAC1002.07C, SPOM_SPAC56E4.07,
SPOM_SPAC9.02C, SPOM_SPBC1271.07C, SPOM_SPBC18E5.08, SPOM_SPBC577.03C, SPOM_SPCC550.08

Further genes annotated to more specific terms (39):
aim22 akr1 ale1 cld1 elo1 elo2 erf2 eso1 fas2 gpc1 gwt1 hem1 hst2 hst4 kgd2 lac1 lag1 lat1 lcb1 lcb2 lip2 mct1 mlg1 mst1 mst2
myr1 pfa3 pfa5 pvg1 rtt109 sct1 sfc9 sir2 slc1 SPOM_SPAC1039.08 SPOM_SPAC18B11.03C swf1 taf1 vps66

Identifier: GO:0016747
Synonyms: transferase activity, transferring acyl groups other than amino-acyl groups
Parent terms: is a acyltransferase activity
Child terms with annotated genes: acetyl-CoA C-acyltransferase activity (1); fatty acid synthase activity (2); 3-oxoacyl-[acyl-carrier-protein] synthase activity (2); fatty-acyl-CoA synthase activity (2); glycerol-3-phosphate O-acyltransferase activity (1); sterol O-acyltransferase activity (2); fatty acid elongase activity (2); acetyltransferase activity (32); palmitoyltransferase activity (7); acylglycerol O-acyltransferase activity (5); serine O-acyltransferase activity (2); malonyltransferase activity (2); succinyltransferase activity (3); lipoyltransferase activity (1); myristoyltransferase activity (1); protein-cysteine S-acyltransferase activity (5); glucosaminyl-phosphatidylinositol O-acyltransferase activity (1); lipoyl(octanoyl) transferase activity (1); alcohol O-acyltransferase activity (1); phospholipid:diacylglycerol acyltransferase activity (1); pyruvyltransferase activity (1); 1-acylglycerophosphocholine O-acyltransferase activity (1); sphingosine N-acyltransferase activity (2); tRNA N(6)-L-threonylcarbamoyladenine synthase activity (2); lysophospholipid acyltransferase activity (4); glycero-3-phosphocholine acyltransferase activity (1); peptide 2-hydroxyisobutyryltransferase activity (1); 1-acylglycerophosphoethanolamine O-acyltransferase activity (1); peptide crotonyltransferase activity (2); peptide butyryltransferase activity (1); protein N-acyltransferase activity (14); NAD-dependent protein lysine deacylase activity (3)
